# L-amino acid transmembrane transporter activity (GO:0015179)

Organism: Drosophila melanogaster
Source: FlyEnrichr library GO Molecular Function 2018
Set type: genes annotated to a Gene Ontology molecular function

Genes (34):
aralar1, CG15279, CG1607, CG1628, CG1698, CG4476, CG5535, CG7255, CG8850, Ctns, Eaat1, Eaat2, gb, GC1, GC2, GlyT, JhI-21, List, Mal-A1, Mal-A2, Mal-A3, Mal-A4, Mal-A5, Mal-A6, Mal-A7,
Mal-A8, Mal-B1, Mal-B2, mnd, NAAT1, Ntl, sbm, slif, VGlut
